Organism: Caenorhabditis elegans
Source: Gene Ontology annotations
Aspect: biological process
Evidence codes: IBA biological aspect of ancestor; ISS sequence or structural similarity

Genes annotated directly (1):
- impt-1 (Protein IMPACT homolog): involved in, ISS

Genes annotated directly: involved in, IBA (7):
- F39C12.1 (GATOR2 complex protein MIO zinc-ribbon like domain-containing protein)
- gcn-1 (TOG domain-containing protein)
- gcn-2 (Eukaryotic translation initiation factor 2-alpha kinase gcn-2)
- npp-18 (Nucleoporin SEH1)
- nprl-2 (Nitrogen permease regulator 2)
- nprl-3 (GATOR complex protein NPRL3)
- zyg-1 (putative serine/threonine-protein kinase zyg-1)

Further genes annotated to more specific terms (1):
sesn-1

GO term: cellular response to amino acid starvation
Any process that results in a change in state or activity of a cell (in terms of movement, secretion, enzyme production, gene expression, etc.) as a result of deprivation of amino acids.
Identifier: GO:0034198
Parent terms: is a cellular response to starvation; is a response to amino acid starvation
Child terms with annotated genes: cellular response to leucine starvation (1)
